# Mixed hypo- and hyperpigmentation of the skin

Organism: Homo sapiens
Source: Human Phenotype Ontology gene annotations

Genes with this phenotype in their diseases (6):
- KRT14 (keratin 14): Epidermolysis bullosa simplex with mottled pigmentation (ORPHA:79397, very frequent); Autosomal dominant generalized epidermolysis bullosa simplex, intermediate form (ORPHA:79399, occasional); Localized epidermolysis bullosa simplex (ORPHA:79400)
- KRT5 (keratin 5): Epidermolysis bullosa simplex with mottled pigmentation (ORPHA:79397, very frequent); Dowling-Degos disease (ORPHA:79145, very rare); Autosomal dominant generalized epidermolysis bullosa simplex, intermediate form (ORPHA:79399, occasional); 1 more
- POFUT1 (protein O-fucosyltransferase 1): Dowling-Degos disease (ORPHA:79145, very rare)
- POGLUT1 (protein O-glucosyltransferase 1): Dowling-Degos disease (ORPHA:79145, very rare)
- PORCN (porcupine O-acyltransferase): Focal dermal hypoplasia (ORPHA:2092, very frequent)
- PSENEN (presenilin enhancer, gamma-secretase subunit): Dowling-Degos disease (ORPHA:79145, very rare)

Further genes annotated to more specific terms (8):
DPP9 UBE2A ADAR SASH1 PCNT LMNA SMS PIGN

Identifier: HP:0009123
Parent terms: is a Hyperpigmentation of the skin; is a Hypopigmentation of the skin
Child terms with annotated genes: Areas of hypopigmentation and hyperpigmentation that do not follow Blaschko lines (1); Hyperpigmented/hypopigmented macules (5); Patchy hypo- and hyperpigmentation (3)
